glutathione transferase activity
Candida albicans SC5314, Gene Ontology annotations

Catalysis of the reaction: RX + glutathione = an S-substituted glutathione + a halide anion + H+.

Identifier: GO:0004364
Synonyms: glutathione conjugation reaction
Parent terms: is a transferase activity, transferring alkyl or aryl (other than methyl) groups
Aspect: molecular function
Evidence codes: IBA biological aspect of ancestor; IDA direct assay; IEA electronic annotation; IMP mutant phenotype

Genes annotated directly (5):
- GST2 (glutathione S-transferase GST2): enables, IDA PMID:24931501; IMP PMID:24931501; IBA
- GTT13 (Gtt13p): enables, IEA; IBA
- URE2 (Ure2p): enables, IEA; IBA
- ECM4 (omega-class glutathione transferase): enables, IDA PMID:20337724; IBA
- GTT11 (Gtt11p): enables, IDA PMID:20337724; IBA

Genes annotated directly: enables, IBA (4):
- GST3 (Gst3p)
- GTT12 (bifunctional glutathione transferase/peroxidase)
- GST1 (Gst1p)
- GTT1 (Gtt1p)
